GO term: cardiolipin dehydrogenase (NAD+) activity
Species: Sus scrofa
Database: Gene Ontology annotations
Description: Catalysis of the reaction: a cardiolipin + NAD+ = a diphosphatidylglycerone + NADH + H+.
Identifier: GO:0160241
Parent terms: is a oxidoreductase activity, acting on the CH-OH group of donors, NAD or NADP as acceptor
Aspect: molecular function
Evidence codes: IEA electronic annotation

Genes annotated directly (1):
- HSD17B10 (hydroxysteroid 17-beta dehydrogenase 10): enables, IEA
